Relations of Homo sapiens ZNF397 in curated interaction databases, through Pathway Commons

ZNF397 interacts with CAMK2B (BioGRID) [PMID 33961781]; COP1 (IntAct/BioGRID) [PMID 26186194, 28514442, 33961781]; CRTAP (BioGRID) [PMID 33961781]; CUL9 (BioGRID) [PMID 33961781]; EZH2 (BioGRID) [PMID 36517590]; FAM91A1 (IntAct/BioGRID) [PMID 26186194, 28514442, 33961781]; FGFBP1 (BioGRID) [PMID 33961781]; GLI4 (BioGRID) [PMID 33961781]; H1-5 (BioGRID) [PMID 33961781]; KDR (IntAct/BioGRID) [PMID 35384245]; LMO4 (IntAct/BioGRID) [PMID 25416956]; NEIL1 (BioGRID) [PMID 33961781]; NOTCH2 (BioGRID) [PMID 33961781]; OGT (BioGRID) [PMID 32994395]; P3H1 (BioGRID) [PMID 26186194, 33961781]; P4HA1 (BioGRID) [PMID 33961781]; P4HA2 (BioGRID) [PMID 33961781]; PGBD1 (IntAct/BioGRID) [PMID 26186194, 28514442, 33961781]; PRKAA2 (IntAct/BioGRID) [PMID 25416956]; RGS3 (IntAct/BioGRID) [PMID 28514442, 33961781]; RPL28 (BioGRID) [PMID 33961781]; RPL36 (BioGRID) [PMID 33961781]; RPL4 (BioGRID) [PMID 33961781]; RPLP0 (BioGRID) [PMID 33961781]; SCAND1 (IntAct/BioGRID) [PMID 20211142, 26186194, 28514442, 32296183, 33961781].
ZNF397 interacts with SCAND3 (BioGRID) [PMID 26186194, 33961781]; SH3BGRL (BioGRID) [PMID 33961781]; SLC9A8 (BioGRID) [PMID 33961781]; SNX1 (IntAct/BioGRID) [PMID 26186194, 28514442, 33961781]; STK40 (IntAct/BioGRID) [PMID 26186194, 28514442, 33961781]; WDR11 (IntAct/BioGRID) [PMID 26186194, 28514442, 33961781]; YWHAG (IntAct/BioGRID) [PMID 28514442, 33961781]; YWHAZ (IntAct/BioGRID) [PMID 28514442]; ZKSCAN1 (IntAct/BioGRID) [PMID 26186194, 28514442, 33961781]; ZKSCAN3 (IntAct/BioGRID) [PMID 26186194, 28514442, 33961781]; ZKSCAN4 (IntAct/BioGRID) [PMID 26186194, 26871637, 28514442, 33961781]; ZKSCAN8 (IntAct/BioGRID) [PMID 26186194, 28514442, 33961781]; ZMYM2 (BioGRID) [PMID 32891193]; ZNF174 (IntAct/BioGRID) [PMID 26186194, 28514442, 33961781]; ZNF197 (IntAct/BioGRID) [PMID 26186194, 28514442, 33961781]; ZNF213 (IntAct/BioGRID) [PMID 26186194, 28514442, 33961781]; ZNF232 (IntAct/BioGRID) [PMID 26186194, 28514442, 33961781]; ZNF24 (IntAct/BioGRID) [PMID 26186194, 28514442, 33961781]; ZNF26 (BioGRID) [PMID 33961781]; ZNF263 (IntAct/BioGRID) [PMID 26186194, 28514442, 33961781]; ZNF394 (IntAct/BioGRID) [PMID 26186194, 28514442, 33961781]; ZNF396 (HPRD) [PMID 12801647]; ZNF410 (IntAct/BioGRID) [PMID 25416956]; ZNF444 (IntAct/BioGRID) [PMID 26186194, 28514442, 33961781]; ZNF446 (IntAct/BioGRID) [PMID 20211142, 21516116, 25416956, 26186194, 28514442, 31515488 and 2 more].
ZNF397 interacts with ZNF467 (BioGRID) [PMID 33961781]; ZNF483 (IntAct/BioGRID) [PMID 28514442, 33961781]; ZNF496 (IntAct/BioGRID) [PMID 26186194, 28514442, 33961781]; ZNF500 (IntAct/BioGRID) [PMID 26186194, 28514442, 33961781]; ZSCAN12 (IntAct/BioGRID) [PMID 32296183]; ZSCAN20 (IntAct/BioGRID) [PMID 26186194, 28514442, 33961781]; ZSCAN21 (IntAct/BioGRID) [PMID 26186194, 28514442, 33961781]; ZSCAN22 (IntAct/BioGRID) [PMID 32296183]; ZSCAN29 (BioGRID) [PMID 26186194]; ZSCAN30 (IntAct/BioGRID) [PMID 26186194, 28514442, 33961781]; ZSCAN32 (IntAct/BioGRID) [PMID 26186194, 28514442, 33961781].